Organism: Homo sapiens
Source: miEAA, GO Annotations indirect mature

microRNAs (16):
hsa-miR-106b-5p, hsa-miR-1256, hsa-miR-17-5p, hsa-miR-18a-3p, hsa-miR-20a-5p, hsa-miR-20b-5p, hsa-miR-24-3p, hsa-miR-3185, hsa-miR-3919, hsa-miR-4642, hsa-miR-509-3p, hsa-miR-519d-3p, hsa-miR-541-5p, hsa-miR-5680, hsa-miR-580-5p, hsa-miR-93-5p

microRNA set: negative regulation of microtubule nucleation (GO:1905833)
